# GLIS1 (GLIS family zinc finger 1) (part 2 of 4)

Organism: Homo sapiens
Source: TFLink, small- and large-scale evidence

Targets, continued:
EDC4, EDEM1, EDEM2, EDEM3, EDF1, EDIL3, EDN1, EDN2, EDN3, EDNRB, EDRF1, EEA1, EED, EEF1A1, EEF1A2, EEF1AKMT1, EEF1AKMT2, EEF1AKMT3, EEF1B2, EEF1D, EEF1G, EEF2, EEF2K, EEF2KMT, EEFSEC,
EEIG1, EEIG2, EEPD1, EFCAB10, EFCAB11, EFCAB13, EFCAB14, EFCAB5, EFCAB6, EFCAB7, EFEMP1, EFEMP2, EFHB, EFHC1, EFHD1, EFHD2, EFL1, EFNA1, EFNA2, EFNA3, EFNA4, EFNA5, EFNB2, EFNB3, EFR3A,
EFR3B, EFTUD2, EGFL7, EGFL8, EGFLAM, EGFR, EGLN1, EGLN2, EGLN3, EGR1, EGR2, EGR3, EGR4, EHBP1, EHBP1L1, EHD1, EHD2, EHD3, EHD4, EHHADH, EHMT1, EHMT2, EI24, EID1, EID2,
EIF1, EIF1AD, EIF1AX, EIF1B, EIF2A, EIF2AK1, EIF2AK3, EIF2AK4, EIF2B1, EIF2B3, EIF2B4, EIF2B5, EIF2D, EIF2S1, EIF2S2, EIF2S3, EIF3B, EIF3D, EIF3F, EIF3I, EIF3J, EIF3K, EIF3L, EIF3M, EIF4A1,
EIF4A2, EIF4A3, EIF4B, EIF4E, EIF4E1B, EIF4E2, EIF4E3, EIF4EBP2, EIF4ENIF1, EIF4G1, EIF4G2, EIF4G3, EIF4H, EIF5, EIF5A, EIF5A2, EIF6, EIPR1, ELAC1, ELAC2, ELANE, ELAPOR1, ELAPOR2, ELAVL1, ELAVL2,
ELAVL3, ELAVL4, ELF1, ELF2, ELF3, ELK1, ELK3, ELK4, ELL, ELL2, ELL3, ELMO1, ELMO2, ELMOD1, ELMOD2, ELN, ELOA, ELOC, ELOVL1, ELOVL2, ELOVL4, ELOVL5, ELOVL6, ELOVL7, ELP1,
ELP2, ELP3, ELP5, ELP6, ELSPBP1, EMC1, EMC10, EMC2, EMC3, EMC4, EMC6, EMC8, EMC9, EMD, EME1, EME2, EMG1, EMID1, EMILIN2, EML1, EML2, EML3, EML4, EML5, EML6,
EMP1, EMP2, EMP3, EMSY, EMX1, EMX2, EN2, ENAH, ENC1, ENDOD1, ENDOG, ENDOU, ENDOV, ENGASE, ENKD1, ENKUR, ENO1, ENO2, ENO3, ENO4, ENOPH1, ENOSF1, ENOX2, ENPP1, ENPP2,
ENPP3, ENPP4, ENPP5, ENSA, ENTPD1, ENTPD2, ENTPD4, ENTPD5, ENTPD6, ENTPD7, ENTPD8, ENTR1, ENTREP2, ENTREP3, EOGT, EOLA1, EOLA2, EOMES, EP300, EP400, EP400P1, EPAS1, EPB41, EPB41L1, EPB41L2,
EPB41L3, EPB41L4A, EPB41L4B, EPB41L5, EPC1, EPCAM, EPDR1, EPG5, EPHA1, EPHA10, EPHA2, EPHA4, EPHA5, EPHA6, EPHA8, EPHB1, EPHB3, EPHB4, EPHB6, EPHX1, EPHX2, EPM2A, EPM2AIP1, EPN1, EPN2,
EPN3, EPOR, EPPK1, EPRS1, EPS15, EPS15L1, EPS8, EPS8L1, EPS8L2, EPSTI1, ERAL1, ERAP1, ERAP2, ERBB2, ERBB3, ERBB4, ERBIN, ERC1, ERC2, ERCC1, ERCC2, ERCC3, ERCC4, ERCC5, ERCC6,
ERCC6L2, ERCC8, ERF, ERFE, ERFL, ERG, ERG28, ERGIC1, ERGIC2, ERGIC3, ERI2, ERI3, ERICH1, ERICH4, ERICH5, ERICH6, ERICH6B, ERLEC1, ERLIN1, ERLIN2, ERLN, ERMAP, ERMARD, ERMP1, ERN2,
ERO1A, ERO1B, ERP29, ERP44, ERRFI1, ERV3-1, ERVK3-1, ESAM, ESCO1, ESCO2, ESD, ESF1, ESM1, ESPL1, ESPN, ESR1, ESR2, ESRP1, ESRP2, ESRRA, ESYT1, ESYT2, ETF1, ETFA, ETFB,
ETFBKMT, ETFDH, ETFRF1, ETHE1, ETNK1, ETNK2, ETNPPL, ETS1, ETS2, ETV1, ETV2, ETV3, ETV4, ETV5, ETV6, EVA1A, EVA1B, EVA1C, EVC, EVI5, EVI5L, EVL, EVPL, EWSR1, EXD1,
EXD2, EXD3, EXO1, EXO5, EXOC1L, EXOC3, EXOC3L1, EXOC3L4, EXOC4, EXOC5, EXOC6B, EXOC7, EXOC8, EXOG, EXOSC1, EXOSC2, EXOSC3, EXOSC4, EXOSC5, EXOSC6, EXOSC7, EXOSC8, EXOSC9, EXPH5, EXT1,
EXT2, EXTL1, EXTL2, EXTL3, EYA1, EYA3, EYA4, EZH1, EZH2, EZR, F11R, F12, F2R, F2RL1, F3, F5, F7, F8, FA2H, FAABTP, FAAH, FAAP100, FAAP20, FAAP24, FABP3,
FADD, FADS1, FADS2, FADS3, FAF1, FAF2, FAH, FAHD1, FAHD2A, FAIM, FAIM2, FAM107B, FAM110A, FAM110C, FAM111A, FAM111B, FAM114A1, FAM114A2, FAM117A, FAM117B, FAM120AOS, FAM120B, FAM120C, FAM124A, FAM131A,
FAM131B, FAM131C, FAM133B, FAM135A, FAM13A, FAM13B, FAM13C, FAM149A, FAM149B1, FAM151B, FAM161A, FAM161B, FAM162A, FAM163A, FAM163B, FAM167A, FAM168A, FAM168B, FAM169A, FAM171A1, FAM171A2, FAM171B, FAM174A, FAM174B, FAM174C,
FAM177A1, FAM177B, FAM180B, FAM181B, FAM182B, FAM185A, FAM186A, FAM187A, FAM193A, FAM193B, FAM199X, FAM204A, FAM20A, FAM20B, FAM20C, FAM216A, FAM217B, FAM218A, FAM219A, FAM219B, FAM220A, FAM221B, FAM222A, FAM222B, FAM227A,
FAM227B, FAM228B, FAM229B, FAM234A, FAM234B, FAM237B, FAM241A, FAM241B, FAM24B, FAM32A, FAM3A, FAM3C, FAM43A, FAM43B, FAM47E, FAM53A, FAM53C, FAM76A, FAM76B, FAM78A, FAM78B, FAM81A, FAM81B, FAM89A, FAM8A1,
FAM91A1, FAN1, FANCA, FANCB, FANCC, FANCD2, FANCE, FANCG, FANCI, FANCL, FANK1, FAR1, FARP1, FARP2, FARS2, FARSB, FAS, FASN, FASTK, FASTKD1, FASTKD2, FASTKD3, FASTKD5, FAT1, FAT3,
FAU, FAXC, FAXDC2, FBF1, FBH1, FBLIM1, FBLN1, FBLN2, FBLN5, FBLN7, FBN1, FBN2, FBN3, FBRS, FBRSL1, FBXL12, FBXL13, FBXL14, FBXL15, FBXL16, FBXL17, FBXL18, FBXL19, FBXL20, FBXL3,
FBXL4, FBXL5, FBXL6, FBXL7, FBXL8, FBXL9P, FBXO10, FBXO11, FBXO15, FBXO16, FBXO17, FBXO2, FBXO21, FBXO22, FBXO24, FBXO25, FBXO27, FBXO28, FBXO3, FBXO30, FBXO31, FBXO32, FBXO33, FBXO34, FBXO36,
FBXO38, FBXO41, FBXO42, FBXO44, FBXO45, FBXO46, FBXO48, FBXO5, FBXO6, FBXO7, FBXO9, FBXW11, FBXW2, FBXW4, FBXW5, FBXW7, FBXW8, FBXW9, FCGRT, FCHO1, FCHO2, FCHSD2, FCN2, FCN3, FCRL4,
FCSK, FDFT1, FDPS, FDX1, FDX2, FDXACB1, FDXR, FECH, FEM1A, FEM1B, FEM1C, FEN1, FER, FER1L5, FERMT1, FERMT2, FERMT3, FERRY3, FES, FEZF1, FFAR2, FFAR4, FGD3, FGD4, FGD6,
FGF1, FGF11, FGF12, FGF13, FGF18, FGF19, FGF2, FGF22, FGF5, FGF6, FGF8, FGF9, FGFBP3, FGFR1, FGFR1OP2, FGFR2, FGFR3, FGFR4, FGFRL1, FGGY, FGR, FH, FHAD1, FHDC1, FHIP1A,
FHIP1B, FHIP2A, FHIP2B, FHIT, FHL1, FHL2, FHL3, FHOD1, FHOD3, FIBCD1, FIBIN, FIBP, FICD, FIG4, FIGN, FIGNL1, FILIP1L, FIP1L1, FIRRM, FIS1, FITM2, FIZ1, FJX1, FKBP10, FKBP11,
FKBP14, FKBP15, FKBP1A, FKBP1B, FKBP2, FKBP3, FKBP4, FKBP7, FKBP8, FKBP9, FKBPL, FKRP, FKTN, FLAD1, FLCN, FLG, FLI1, FLII, FLNA, FLNB, FLNC, FLOT1, FLOT2, FLRT3, FLT1,
FLT3, FLT3LG, FLT4, FLVCR1, FLVCR2, FLYWCH1, FLYWCH2, FMC1, FMN1, FMNL1, FMNL2, FMNL3, FMO4, FMO5, FMR1, FNBP1, FNDC1, FNDC11, FNDC3A, FNDC3B, FNDC4, FNDC5, FNIP1, FNIP2, FNTA,
FNTB, FOCAD, FOS, FOSB, FOSL1, FOSL2, FOXA1, FOXA2, FOXA3, FOXB1, FOXB2, FOXC1, FOXD1, FOXD2, FOXF1, FOXF2, FOXG1, FOXJ1, FOXJ2, FOXJ3, FOXK1, FOXK2, FOXL1, FOXN1, FOXN3,
FOXN4, FOXO1, FOXO3, FOXO4, FOXO6, FOXP1, FOXP2, FOXP4, FOXQ1, FOXRED1, FOXRED2, FOXS1, FPGS, FPGT, FRA10AC1, FRAS1, FRAT1, FRAT2, FREM2, FRG1, FRK, FRMD3, FRMD4B, FRMD5, FRMD6,
FRMD8, FRMPD1, FRMPD2, FRMPD4, FRS2, FRS3, FRY, FRYL, FRZB, FSAF1, FSCN1, FSD1, FSD1L, FSD2, FSIP1, FSIP2, FST, FSTL1, FSTL3, FSTL4, FTCD, FTCDNL1, FTH1, FTL, FTO,
FTSJ1, FUBP1, FUBP3, FUCA1, FUCA2, FUNDC1, FUNDC2, FUOM, FURIN, FUS, FUT3, FUT8, FUZ, FXN, FXR1, FXR2, FXYD1, FXYD2, FXYD3, FXYD4, FXYD5, FXYD6, FYCO1, FYN, FYRD1,
FYTTD1, FZD1, FZD2, FZD3, FZD4, FZD5, FZD6, FZD7, FZD8, FZD9, FZR1, G0S2, G2E3, G3BP1, G3BP2, G6PC3, G6PD, GAA, GAB1, GAB2, GABARAP, GABARAPL1, GABBR1, GABBR2, GABPA,
GABPB1, GABPB2, GABRB3, GABRG3, GABRP, GABRQ, GAD1, GAD2, GADD45A, GADD45B, GADD45G, GADL1, GAK, GAL3ST1, GAL3ST3, GAL3ST4, GALC, GALE, GALK1, GALK2, GALM, GALNT1, GALNT10, GALNT11, GALNT12,
GALNT13, GALNT14, GALNT16, GALNT18, GALNT2, GALNT3, GALNT4, GALNT6, GALNT7, GALNT8, GALNT9, GALNTL5, GALR1, GALT, GAMT, GAN, GANC, GAPDH, GAPVD1, GAR1, GAREM1, GAREM2, GARIN5A, GARIN5B, GARNL3,
GARRE1, GARS1, GART, GAS2, GAS2L1, GAS2L3, GAS6, GAS7, GASK1A, GATA2, GATA3, GATA4, GATA6, GATAD1, GATAD2A, GATAD2B, GATB, GATC, GATM, GBA1, GBA2, GBX1, GBX2, GCA, GCAT,
GCC1, GCC2, GCDH, GCFC2, GCGR, GCH1, GCHFR, GCLC, GCLM, GCN1, GCNT1, GCNT2, GCSH, GDAP1, GDAP1L1, GDF10, GDF15, GDF5, GDF5-AS1, GDF6, GDF9, GDI1, GDNF, GDPD1, GDPD2,
GDPD3, GDPD5, GDPGP1, GEM, GEMIN4, GEMIN5, GEMIN6, GEMIN7, GEMIN8, GEN1, GET1, GET3, GET4, GFAP, GFER, GFI1, GFI1B, GFM1, GFM2, GFOD1, GFOD2, GFPT1, GFPT2, GFRA1, GFRA2,
GFRA3, GFUS, GFY, GGA1, GGA2, GGA3, GGACT, GGCT, GGCX, GGH, GGNBP2, GGPS1, GGT1, GGT5, GGT6, GGT7, GH1, GHDC, GHITM, GHRHR, GHRL, GID4, GID8, GIGYF1, GIGYF2,
GIN1, GINM1, GINS1, GINS3, GINS4, GIPC1, GIPC2, GIPC3, GIPR, GIT1, GIT2, GJB2, GJB3, GJB4, GJC1, GJC2, GJC3, GK, GK5, GKAP1, GLA, GLB1L2, GLB1L3, GLCCI1, GLCE,
GLDN, GLE1, GLG1, GLI1, GLI2, GLI3, GLI4, GLIPR1L1, GLIPR2, GLIS2, GLIS3, GLMN, GLO1, GLOD4, GLRA1, GLRA3, GLRB, GLRX, GLRX2, GLRX3, GLRX5, GLS, GLS2, GLT8D2, GLTP,
GLTPD2, GLUD1, GLUL, GLYATL1, GLYCTK, GLYR1, GM2A, GMCL1, GMDS, GMEB1, GMEB2, GMFG, GMIP, GMNN, GMPPA, GMPPB, GMPR2, GMPS, GNA11, GNA13, GNA15, GNAI1, GNAI2, GNAI3, GNAL,
GNAO1, GNAQ, GNAS, GNAT2, GNAZ, GNB1L, GNB2, GNB3, GNB4, GNB5, GNE, GNG10, GNG12, GNG13, GNG2, GNG3, GNG5, GNG7, GNG8, GNL1, GNL2, GNL3, GNL3L, GNMT, GNPAT,
GNPDA1, GNPDA2, GNPNAT1, GNPTAB, GNPTG, GNS, GOLGA1, GOLGA3, GOLGA4, GOLGA5, GOLGA7, GOLGA7B, GOLGA8A, GOLGA8B, GOLGB1, GOLIM4, GOLM1, GOLM2, GOLPH3, GON4L, GON7, GOPC, GORASP1, GORASP2, GOSR1,
GOSR2, GOT2, GPAA1, GPALPP1, GPAM, GPANK1, GPAT3, GPAT4, GPATCH11, GPATCH2, GPATCH2L, GPATCH3, GPATCH4, GPATCH8, GPBAR1, GPBP1, GPBP1L1, GPC1, GPC2, GPC4, GPC6, GPCPD1, GPD1, GPD1L, GPD2,
GPER1, GPHA2, GPHN, GPHRA, GPHRB, GPI, GPIHBP1, GPKOW, GPLD1, GPM6A, GPM6B, GPN1, GPN2, GPN3, GPNMB, GPR107, GPR108, GPR12, GPR132, GPR137, GPR137B, GPR137C, GPR146, GPR149, GPR153,
GPR155, GPR156, GPR157, GPR158, GPR160, GPR161, GPR162, GPR17, GPR176, GPR180, GPR19, GPR20, GPR21, GPR27, GPR35, GPR37, GPR39, GPR55, GPR6, GPR63, GPR68, GPR78, GPR83, GPR85, GPR88,
GPRASP1, GPRASP2, GPRC5A, GPRC5B, GPRC5C, GPRIN1, GPRIN2, GPRIN3, GPS1, GPS2, GPSM1, GPSM2, GPSM3, GPT, GPT2, GPX1, GPX3, GPX4, GPX8, GRAMD1A, GRAMD1B, GRAMD1C, GRAMD2A, GRAMD2B, GRB10,
GRB14, GRB2, GRB7, GREB1, GREB1L, GREM2, GREP1, GRHL1, GRHL3, GRHPR, GRIA2, GRIA4, GRID1, GRID2IP, GRIFIN, GRIK3, GRIK4, GRIK5, GRIN1, GRIN2A, GRIN2C, GRIN2D, GRIN3B, GRINA, GRIP1,
GRIPAP1, GRK2, GRK3, GRK4, GRK5, GRK6, GRM2, GRM3, GRM4, GRM8, GRN, GRP, GRPEL1, GRPEL2, GRSF1, GRTP1, GRWD1, GSAP, GSC, GSDMA, GSDME, GSE1, GSG1L, GSK3A, GSK3B,
GSKIP, GSN, GSPT1, GSR, GSS, GSTA4, GSTCD, GSTK1, GSTM3, GSTM4, GSTO1, GSTO2, GSTZ1, GSX1, GTF2A1, GTF2A2, GTF2E1, GTF2E2, GTF2F1, GTF2H1, GTF2H2C, GTF2H3, GTF2H4, GTF2H5, GTF2I,
GTF2IRD1, GTF3A, GTF3C1, GTF3C2, GTF3C3, GTF3C4, GTF3C5, GTPBP1, GTPBP10, GTPBP2, GTPBP3, GTPBP4, GTPBP6, GTSE1, GUCA2A, GUCD1, GUCY1A1, GUCY1A2, GUCY1B1, GUK1, GULP1, GUSB, GVQW3, GXYLT1, GYS1,
GZF1, GZMM, H1-0, H1-10, H1-2, H1-4, H2AC11, H2AC21, H2AC25, H2AC4, H2AC7, H2AX, H2AZ1, H2AZ2, H2BC15, H2BC18, H2BC26, H2BC4, H2BC5, H3-3A, H3C1, H4C1, H6PD, HABP4, HACD1,
HACD2, HACD3, HACD4, HACE1, HACL1, HACL2, HADH, HADHA, HADHB, HAGH, HAGHL, HAND1, HAP1, HAPLN1, HAPLN2, HAPLN3, HAPSTR1, HARBI1, HARS1, HARS2, HAS2, HAS3, HASPIN, HAT1, HAUS1,
HAUS2, HAUS4, HAUS5, HAUS7, HAUS8, HAVCR2, HAX1, HBA1, HBEGF, HBP1, HBQ1, HBS1L, HCAR1, HCCS, HCFC1, HCFC1R1, HCFC2, HCN3, HCRT, HCRTR1, HDAC1, HDAC10, HDAC11, HDAC2, HDAC3,
HDAC4, HDAC5, HDAC6, HDAC7, HDAC8, HDAC9, HDGF, HDGFL2, HDGFL3, HDHD2, HDHD3, HDIP1, HDLBP, HEATR1, HEATR4, HEATR5A, HEATR5B, HEBP2, HECA, HECTD1, HECTD2, HECTD3, HECTD4, HECW1, HECW2,
HEG1, HELB, HELLS, HELQ, HELZ, HELZ2, HEMK1, HEMK2, HERC1, HERC3, HERC4, HERC5, HERC6, HERPUD1, HERPUD2, HES1, HES4, HES6, HES7, HESX1, HEXA, HEXB, HEXD, HEXIM1, HEXIM2,
HEY1, HEY2, HEYL, HGFAC, HGH1, HGS, HGSNAT, HHAT, HHATL, HHEX, HHIP, HIBADH, HIBCH, HIC1, HID1, HIF1A, HIF1AN, HIF3A, HIGD1A, HIGD1B, HIGD2A, HIGD2B, HIKESHI, HILPDA, HINFP,
HINT1, HINT2, HINT3, HIP1, HIP1R, HIPK1, HIPK2, HIPK3, HIRA, HIRIP3, HIVEP1, HIVEP2, HIVEP3, HJURP, HJV, HK1, HK2, HKDC1, HLA-A, HLA-B, HLA-C, HLA-DMA, HLA-DMB, HLA-DOA, HLA-DPA1,
HLA-DPB1, HLA-DQA1, HLCS, HLF, HLTF, HM13, HMBS, HMCES, HMCN1, HMCN2, HMG20A, HMG20B, HMGA1, HMGA2, HMGB1, HMGB2, HMGB3, HMGCL, HMGCLL1, HMGCR, HMGCS1, HMGN1, HMGN2, HMGN3, HMGN4,
HMGXB3, HMGXB4, HMMR, HMOX1, HMOX2, HMSD, HMX1, HMX2, HMX3, HNF4A, HNF4G, HNRNPA0, HNRNPA1, HNRNPA2B1, HNRNPAB, HNRNPC, HNRNPD, HNRNPDL, HNRNPF, HNRNPH1, HNRNPH3, HNRNPK, HNRNPL, HNRNPLL, HNRNPM,
HNRNPR, HNRNPU, HNRNPUL1, HNRNPUL2, HNRNPUL2-BSCL2, HOATZ, HOGA1, HOMER1, HOMER2, HOMER3, HOMEZ, HOOK2, HOOK3, HOXA1, HOXA10, HOXA11, HOXA13, HOXA3, HOXA4, HOXA5, HOXA7, HOXA9, HOXB13, HOXB2, HOXB3,
HOXB5, HOXB6, HOXB7, HOXB8, HOXB9, HOXC10, HOXC12, HOXC13, HOXC4, HOXC5, HOXC6, HOXC9, HOXD1, HOXD10, HOXD11, HOXD13, HOXD3, HOXD8, HP1BP3, HPCA, HPCAL4, HPD, HPGD, HPN, HPS1,
HPS4, HPS5, HPS6, HPSE, HPSE2, HR, HRAS, HRCT1, HRH1, HRH2, HRK, HROB, HS1BP3, HS2ST1, HS3ST3A1, HS3ST3B1, HS6ST1, HS6ST2, HS6ST3, HSCB, HSD11B1L, HSD11B2, HSD17B10, HSD17B11, HSD17B12,
HSD17B14, HSD17B2, HSD17B4, HSD17B6, HSD17B7, HSD17B8, HSD3B7, HSDL1, HSDL2, HSF1, HSF2, HSF2BP, HSP90AA1, HSP90AB1, HSP90B1, HSPA12A, HSPA13, HSPA14, HSPA1A, HSPA1B, HSPA2, HSPA4L, HSPA5, HSPA6, HSPA8,
HSPA9, HSPB6, HSPB7, HSPB8, HSPB9, HSPBAP1, HSPBP1, HSPD1, HSPE1, HSPE1-MOB4, HSPG2, HTATIP2, HTATSF1, HTD2, HTR1A, HTR3A, HTR3B, HTR5A, HTR6, HTR7, HTRA1, HTRA2, HTRA3, HTT, HUNK,
HUS1, HUWE1, HVCN1, HYAL2, HYAL3, HYCC1, HYCC2, HYI, HYKK, HYOU1, HYPK, IAH1, IARS1, IARS2, IBA57, IBTK, ICA1, ICA1L, ICAM1, ICAM3, ICAM5, ICE1, ICMT, ID1, ID2,
ID3, ID4, IDE, IDH1, IDH3A, IDH3B, IDH3G, IDI1, IDS, IDUA, IER2, IER3, IER3IP1, IER5, IFFO1, IFFO2, IFI16, IFI27, IFI27L1, IFI27L2, IFI30, IFI35, IFI6, IFIH1, IFIT1,
IFIT5, IFITM1, IFITM10, IFITM3, IFITM5, IFNAR1, IFNAR2, IFNGR1, IFNGR2, IFNLR1, IFRD1, IFRD2, IFT122, IFT140, IFT172, IFT20, IFT22, IFT25, IFT27, IFT38, IFT46, IFT52, IFT54, IFT56, IFT57,
IFT70A, IFT70B, IFT74, IFT81, IFT88, IFTAP, IGBP1, IGDCC3, IGDCC4, IGF1R, IGF2, IGF2BP1, IGF2BP2, IGF2BP3, IGF2R, IGFALS, IGFBP2, IGFBP3, IGFBP4, IGFBP5, IGFBP6, IGFBP7, IGFL1, IGFL4, IGFLR1,
IGFN1, IGHJ6, IGHMBP2, IGKV1OR2-108, IGLC7, IGLJ6, IGLJ7, IGLL1, IGLV1-36, IGLV1-44, IGLV1-47, IGLV11-55, IGLV3-21, IGLV4-69, IGLV6-57, IGLV7-43, IGLV7-46, IGLV9-49, IGSF11, IGSF22, IGSF3, IGSF8, IGSF9, IGSF9B, IHH,
IK, IKBIP, IKBKB, IKBKE, IKBKG, IKZF1, IKZF2, IKZF3, IKZF4, IKZF5, IL10RA, IL10RB, IL11, IL11RA, IL12A, IL12B, IL12RB1, IL12RB2, IL13RA1, IL15, IL15RA, IL17C, IL17RA, IL17RB, IL17RC,
IL17RD, IL17REL, IL18, IL18BP, IL18R1, IL1R1, IL1R2, IL1RAP, IL20RA, IL23A, IL27, IL27RA, IL2RB, IL32, IL34, IL40, IL4I1, IL4R, IL5, IL5RA, IL6, IL6R, IL6ST, ILDR1, ILDR2,
ILF2, ILF3, ILKAP, ILRUN, IMMP2L, IMMT, IMP3, IMP4, IMPA2, IMPACT, IMPDH1, IMPG1, INA, INAFM1, INAFM2, INCA1, INCENP, INF2, ING1, ING2, ING3, ING4, ING5, INHA, INHBA,
INHBE, INIP, INKA1, INKA2, INO80, INO80B, INO80B-WBP1, INO80C, INO80D, INO80E, INPP1, INPP4A, INPP4B, INPP5A, INPP5B, INPP5F, INPP5J, INPPL1, INS, INS-IGF2, INSIG1, INSIG2, INSL6, INSM1, INSM2,
INSR, INSYN1, INTS1, INTS10, INTS11, INTS12, INTS13, INTS14, INTS2, INTS3, INTS4, INTS5, INTS6, INTS6L, INTS7, INTS8, INTU, INVS, IP6K1, IP6K2, IP6K3, IPMK, IPO11, IPO13, IPO4,
IPO5, IPO7, IPO8, IPO9, IQCB1, IQCE, IQCH, IQCK, IQCN, IQGAP1, IQGAP2, IQGAP3, IQSEC1, IQSEC2, IQSEC3, IQUB, IRAK1, IRAK4, IREB2, IRF1, IRF2, IRF2BP1, IRF2BP2, IRF2BPL, IRF3,
IRF5, IRF7, IRF8, IRF9, IRGC, IRGQ, IRS1, IRS2, IRX3, IRX4, IRX5, IRX6, ISCA1, ISCA2, ISG15, ISG20, ISG20L2, ISL2, ISLR2, ISM1, ISM2, ISOC1, ISOC2, IST1, ISY1,
ISYNA1, ITCH, ITFG1, ITFG2, ITGA1, ITGA2, ITGA2B, ITGA3, ITGA4, ITGA5, ITGA6, ITGA7, ITGA8, ITGA9, ITGAD, ITGAE, ITGAL, ITGAV, ITGAX, ITGB1, ITGB1BP1, ITGB2, ITGB3, ITGB3BP, ITGB4,
ITGB5, ITGB6, ITGB8, ITIH3, ITIH4, ITK, ITLN1, ITM2C, ITPA, ITPK1, ITPKA, ITPKC, ITPR1, ITPR2, ITPR3, ITPRID2, ITPRIP, ITPRIPL2, ITSN1, ITSN2, IVD, IVNS1ABP, IYD, IZUMO1, IZUMO4,
JADE1, JADE2, JADE3, JAG1, JAG2, JAGN1, JAK1, JAK2, JAKMIP1, JAKMIP2, JAM2, JAM3, JARID2, JAZF1, JCAD, JDP2, JHY, JKAMP, JMJD1C, JMJD4, JMJD6, JMJD7, JMJD8, JMY, JOSD1,
JOSD2, JPH1, JPH3, JPH4, JPT1, JRK, JSRP1, JTB, JUN, JUND, JUP, KAAG1, KALRN, KANK1, KANK2, KANK3, KANK4, KANSL1, KANSL1L, KANSL2, KANSL3, KARS1, KASH5, KAT14, KAT2A,
KAT2B, KAT5, KAT6A, KAT6B, KAT7, KAT8, KATNA1, KATNAL1, KATNB1, KATNBL1, KATNIP, KAZALD1, KAZN, KBTBD11, KBTBD2, KBTBD3, KBTBD4, KBTBD6, KBTBD7, KBTBD8, KCMF1, KCNA1, KCNA2, KCNA3, KCNA4,
KCNA5, KCNA6, KCNAB2, KCNB1, KCNB2, KCNC1, KCNC3, KCNC4, KCND1, KCND2, KCNF1, KCNG1, KCNG3, KCNH1, KCNH2, KCNH3, KCNH4, KCNH5, KCNH6, KCNH8, KCNIP1, KCNIP2, KCNIP3, KCNIP4, KCNJ10,
KCNJ11, KCNJ12, KCNJ2, KCNJ4, KCNJ5, KCNJ5-AS1, KCNJ6, KCNJ8, KCNJ9, KCNK1, KCNK10, KCNK12, KCNK2, KCNK4, KCNK5, KCNK6, KCNK7, KCNK9, KCNMA1, KCNMB4, KCNN1, KCNN2, KCNN3, KCNN4, KCNQ1,
KCNQ2, KCNQ3, KCNQ4, KCNQ5, KCNS3, KCNV1, KCP, KCTD1, KCTD10, KCTD11, KCTD12, KCTD13, KCTD14, KCTD15, KCTD16, KCTD17, KCTD18, KCTD19, KCTD2, KCTD3, KCTD5, KCTD6, KCTD7, KCTD8, KCTD9,
KDELR1, KDELR2, KDELR3, KDF1, KDM1A, KDM2A, KDM2B, KDM3A, KDM3B, KDM4A, KDM4B, KDM4D, KDM4F, KDM5A, KDM5B, KDM5C, KDM6A, KDM6B, KDM7A, KDM8, KDR, KDSR, KEAP1, KGD4, KHDC1,
KHDC4, KHDRBS1, KHDRBS3, KHK, KHNYN, KHSRP, KIAA0040, KIAA0232, KIAA0319, KIAA0319L, KIAA0513, KIAA0586, KIAA0753, KIAA0825, KIAA0930, KIAA1143, KIAA1191, KIAA1217, KIAA1328, KIAA1549, KIAA1586, KIAA1671, KIAA1755, KIAA1958, KIAA2013,
KICS2, KIF11, KIF12, KIF13A, KIF13B, KIF14, KIF15, KIF16B, KIF17, KIF18A, KIF18B, KIF1A, KIF1B, KIF1C, KIF20A, KIF20B, KIF21A, KIF21B, KIF22, KIF23, KIF25, KIF26A, KIF26B, KIF27, KIF2A,
KIF2C, KIF3A, KIF3B, KIF3C, KIF4A, KIF5B, KIF5C, KIF7, KIF9, KIFAP3, KIFBP, KIFC1, KIFC2, KIFC3, KIN, KIRREL1, KIRREL2, KIRREL3, KISS1R, KIT, KITLG, KIZ, KLC1, KLC2, KLC3,
KLC4, KLF10, KLF11, KLF13, KLF14, KLF15, KLF16, KLF2, KLF3, KLF4, KLF5, KLF6, KLF7, KLHDC1, KLHDC10, KLHDC2, KLHDC7A, KLHDC8A, KLHDC8B, KLHDC9, KLHL10, KLHL11, KLHL12, KLHL13, KLHL17,
KLHL18, KLHL2, KLHL20, KLHL21, KLHL22, KLHL23, KLHL24, KLHL25, KLHL26, KLHL27, KLHL28, KLHL29, KLHL32, KLHL36, KLHL42, KLHL5, KLHL7, KLHL8, KLHL9, KLK1, KLK10, KLK15, KLK4, KLK6, KLLN,
KLRG1, KLRG2, KMT2A, KMT2B, KMT2C, KMT2D, KMT2E, KMT5A, KMT5B, KMT5C, KNDC1, KNL1, KNOP1, KNSTRN, KNTC1, KPNA1, KPNA2, KPNA3, KPNA5, KPNA6, KPNA7, KPNB1, KPTN, KRABD2, KRABD3,
KRABD4, KRABD5, KRAS, KREMEN2, KRIT1, KRR1, KRT13, KRT15, KRT17, KRT18, KRT19, KRT2, KRT36, KRT5, KRT7, KRT71, KRT73, KRT78, KRT8, KRT80, KRT85, KRT86, KRTAP10-10, KRTAP10-2, KRTAP5-1,
KRTAP5-5, KRTCAP2, KRTDAP, KSR1, KSR2, KTI12, KYAT1, KYAT3, L1CAM, L2HGDH, L3HYPDH, L3MBTL2, L3MBTL3, L3MBTL4, LACC1, LACTB, LACTB2, LAMA3, LAMA5, LAMB1, LAMB2, LAMB3, LAMC1, LAMC2, LAMP1,
LAMP3, LAMTOR1, LAMTOR2, LAMTOR4, LAMTOR5, LANCL1, LANCL2, LANCL3, LAP3, LAPTM4A, LAPTM4B, LARGE1, LARGE2, LARP1, LARP1B, LARP4, LARP4B, LARP6, LARP7, LARS1, LARS2, LAS1L, LASP1, LAT2, LATS1,
LATS2, LAYN, LBH, LBHD1, LBR, LBX1, LBX2, LCA5, LCA5L, LCAT, LCK, LCLAT1, LCMT1, LCMT2, LCN10, LCN12, LCN15, LCN6, LCN9, LCNL1, LCOR, LCORL, LCP1, LDAF1, LDAH,
LDB1, LDB3, LDHA, LDHB, LDHC, LDHD, LDLR, LDLRAD2, LDLRAD3, LDLRAD4, LDLRAP1, LEF1, LEFTY1, LEKR1, LEMD1, LEMD2, LEMD3, LENEP, LENG1, LENG8, LEO1, LEPR, LEPROT, LEPROTL1, LETM1,
LETM2, LETMD1, LFNG, LGALS1, LGALS14, LGALS3, LGALS3BP, LGALS4, LGALS7, LGALS8, LGI1, LGI3, LGI4, LGMN, LGR4, LGR5, LGR6, LHB, LHFPL2, LHFPL3, LHFPL5, LHFPL6, LHPP, LHX1, LHX2,
LHX4, LHX6, LHX9, LIAS, LIAT1, LIF, LIFR, LIG1, LIG3, LIG4, LILRA2, LILRB1, LILRB2, LILRB3, LIMA1, LIMCH1, LIMD1, LIMD2, LIMK1, LIMK2, LIMS1, LIMS2, LIN28A, LIN28B, LIN37,
LIN54, LIN7A, LIN7B, LIN9, LINC02693, LINC02914, LINC03040, LINGO1, LINS1, LIPA, LIPE, LIPG, LIPH, LIPT1, LITAF, LIX1, LIX1L, LKAAEAR1, LLGL1, LLGL2, LLPH, LMAN1, LMAN1L, LMAN2, LMAN2L,
LMBR1, LMBR1L, LMBRD1, LMBRD2, LMCD1, LMF1, LMF2, LMLN, LMNA, LMNB1, LMNB2, LMNTD1, LMNTD2, LMO1, LMO4, LMO7, LMTK1, LMTK2, LMTK3, LNP1, LNPEP, LNPK, LNX1, LNX2, LOC102724159,
LOC400499, LOC730098, LONP1, LONP2, LONRF1, LONRF3, LOX, LOXL1, LOXL2, LOXL3, LOXL4, LPAR1, LPAR2, LPAR3, LPAR5, LPCAT1, LPCAT3, LPCAT4, LPGAT1, LPIN1, LPIN2, LPIN3, LPL, LPP, LRAT,
LRATD1, LRBA, LRCH1, LRCH4, LRFN2, LRFN3, LRFN4, LRGUK, LRIF1, LRIG1, LRIG2, LRIG3, LRMDA, LRP1, LRP10, LRP11, LRP12, LRP1B, LRP2, LRP2BP, LRP3, LRP5, LRP5L, LRP6, LRP8,
LRPPRC, LRR1, LRRC1, LRRC10B, LRRC14, LRRC15, LRRC17, LRRC2, LRRC20, LRRC23, LRRC24, LRRC25, LRRC26, LRRC27, LRRC28, LRRC3, LRRC31, LRRC34, LRRC36, LRRC37A3, LRRC37B, LRRC4, LRRC40, LRRC41, LRRC42,
LRRC45, LRRC46, LRRC47, LRRC49, LRRC4B, LRRC52, LRRC55, LRRC57, LRRC58, LRRC59, LRRC61, LRRC63, LRRC7, LRRC71, LRRC74A, LRRC74B, LRRC75A, LRRC75B, LRRC8A, LRRC8B, LRRC8C, LRRC8D, LRRC8E, LRRC9, LRRCC1,
LRRD1, LRRFIP1, LRRFIP2, LRRIQ3, LRRK2, LRRN2, LRRN4CL, LRRTM2, LRSAM1, LRTOMT, LRWD1, LSG1, LSM1, LSM11, LSM12, LSM14A, LSM14B, LSM2, LSM3, LSM4, LSM5, LSM7, LSM8, LSMEM2, LSP1,
LSR, LSS, LTA4H, LTAP1, LTB4R2, LTBP1, LTBP2, LTBP3, LTBP4, LTBR, LTC4S, LTF, LTK, LTN1, LTO1, LTV1, LUC7L, LUC7L2, LUC7L3, LURAP1, LURAP1L, LUZP1, LXN, LY6D, LY6G6D,
LY6G6E, LY6K, LY9, LYAR, LYL1, LYN, LYNX1, LYPD1, LYPD2, LYPD5, LYPD6, LYPD6B, LYPLA1, LYPLA2, LYPLAL1, LYRM1, LYRM2, LYRM4, LYRM7, LYRM9, LYSET, LYSMD1, LYSMD2, LYSMD3, LYSMD4,
LYST, LZIC, LZTFL1, LZTR1, LZTS2, LZTS3, M6PR, MAB21L3, MAB21L4, MACF1, MACIR, MACO1, MACROD1, MACROD2, MACROH2A1, MACROH2A2, MAD1L1, MAD2L1, MAD2L1BP, MAD2L2, MADCAM1, MADD, MAEA, MAEL, MAF,
MAF1, MAFA, MAFB, MAFF, MAFK, MAGED1, MAGED2, MAGEF1, MAGI1, MAGI2, MAGI3, MAGIX, MAGOH, MAGOHB, MAGT1, MAK, MAK16, MAL, MAL2, MALSU1, MALT1, MAMDC4, MAML1, MAML3, MAMLD1,
MAMSTR, MAN1A1, MAN1A2, MAN1B1, MAN1C1, MAN2A1, MAN2A2, MAN2B1, MAN2B2, MAN2C1, MANBA, MANBAL, MANEA, MANEAL, MANF, MANSC1, MANSC4, MAOA, MAP1A, MAP1B, MAP1LC3B, MAP1LC3C, MAP1S, MAP2, MAP2K1,
MAP2K2, MAP2K3, MAP2K5, MAP2K6, MAP2K7, MAP3K1, MAP3K10, MAP3K11, MAP3K12, MAP3K13, MAP3K14, MAP3K15, MAP3K2, MAP3K20, MAP3K21, MAP3K3, MAP3K4, MAP3K5, MAP3K6, MAP3K7, MAP3K8, MAP3K9, MAP4, MAP4K1, MAP4K2,
MAP4K4, MAP4K5, MAP6D1, MAP7, MAP7D1, MAP7D3, MAPDA, MAPK1, MAPK10, MAPK11, MAPK12, MAPK13, MAPK14, MAPK1IP1L, MAPK3, MAPK4, MAPK6, MAPK7, MAPK8, MAPK8IP1, MAPK8IP2, MAPK8IP3, MAPK9, MAPKAPK3, MAPKAPK5,
MAPKBP1, MAPRE1, MAPRE2, MAPRE3, MAPT, MARCHF10, MARCHF2, MARCHF3, MARCHF4, MARCHF5, MARCHF6, MARCHF7, MARCHF8, MARCHF9, MARCKSL1, MARF1, MARK1, MARK2, MARK3, MARK4, MARS1, MARS2, MARVELD1, MARVELD2, MARVELD3,
MASP2, MAST1, MAST2, MAST3, MAST4, MASTL, MAT2A, MAT2B, MATCAP1, MATCAP2, MATK, MATN1, MATN2, MATN4, MATR3, MAU2, MAVS, MAX, MAZ, MB, MBD1, MBD2, MBD3L1, MBD4, MBD5,
MBD6, MBIP, MBLAC2, MBOAT1, MBOAT2, MBOAT7, MBP, MBTD1, MBTPS1, MBTPS2, MC5R, MCAM, MCAT, MCC, MCCC1, MCCC2, MCF2L, MCF2L2, MCFD2, MCHR1, MCIDAS, MCL1, MCM10, MCM2, MCM3,
MCM3AP, MCM4, MCM6, MCM7, MCM8, MCM9, MCMBP, MCOLN1, MCOLN2, MCOLN3, MCPH1, MCRIP1, MCRIP2, MCRS1, MCTP1, MCTP2, MCTS1, MCU, MCUB, MDC1, MDFIC, MDGA1, MDH1, MDH1B, MDH2,
MDK, MDM2, MDM4, MDN1, MDP1, MDS2, ME1, ME2, ME3, MEAF6, MEAK7, MECP2, MECR, MED10, MED11, MED12, MED12L, MED13, MED13L, MED14, MED15, MED16, MED17, MED18, MED20,
MED21, MED22, MED23, MED24, MED26, MED28, MED29, MED30, MED31, MED4, MED6, MED7, MED8, MED9, MEF2A, MEF2B, MEF2C, MEF2D, MEGF10, MEGF11, MEGF6, MEGF8, MEGF9, MEIG1, MEIOC,
MEIS1, MEIS2, MEIS3, MELK, MELTF, MEMO1, MEN1, MEPCE, MERTK, MESP1, MESP2, MEST, MET, METAP1, METAP1D, METAP2, METRN, METRNL, METTL1, METTL13, METTL14, METTL15, METTL16, METTL17, METTL18,
METTL21A, METTL22, METTL23, METTL25, METTL25B, METTL2A, METTL2B, METTL3, METTL4, METTL5, METTL6, METTL8, METTL9, MEX3A, MEX3B, MEX3C, MFAP2, MFAP3, MFAP3L, MFAP4, MFF, MFGE8, MFHAS1, MFN2, MFNG,
MFSD1, MFSD11, MFSD12, MFSD2A, MFSD6, MFSD8, MGA, MGARP, MGAT1, MGAT4A, MGAT4B, MGAT5B, MGLL, MGME1, MGMT, MGRN1, MGST1, MGST2, MGST3, MIA3, MIB1, MIB2, MICAL1, MICAL2, MICAL3,
MICALL1, MICALL2, MICB, MICOS13, MICU1, MICU2, MICU3, MID1, MID2, MIDEAS, MIDN, MIEF1, MIEF2, MIEN1, MIER1, MIER2, MIER3, MIF, MIF4GD, MIGA1, MIGA2, MIMS1, MIMS2, MINAR1, MINDY1,
MINDY2, MINDY3, MINK1, MINPP1, MIOS, MIOX, MIP, MIPEP, MIPOL1, MIR1915HG, MIR9-1HG, MIS12, MIS18BP1, MISFA, MISO1, MISP3, MITD1, MITF, MIX23, MKKS, MKLN1, MKNK1, MKNK2, MKRN1, MKRN2OS,
MKS1, MLEC, MLF2, MLH1, MLLT1, MLLT10, MLLT11, MLLT3, MLLT6, MLST8, MLX, MLXIP, MLXIPL, MMAA, MMAB, MMACHC, MMADHC, MMD, MMD2, MME, MMEL1, MMGT1, MMP10, MMP11, MMP15,
MMP17, MMP2, MMP23B, MMP24OS, MMP25, MMRN2, MMS19, MMS22L, MMUT, MN1, MNAT1, MND1, MNMIP1, MNS1, MNT, MNX1, MOAP1, MOB1A, MOB1B, MOB3A, MOB3C, MOB4, MOCOS, MOCS1, MOCS2,
MOCS3, MOGS, MOK, MON1A, MON1B, MON2, MORC2, MORC3, MORC4, MORF4L1, MORF4L2, MORN1, MORN2, MORN3, MORN4, MORN5, MOSMO, MOSPD1, MOSPD2, MOSPD3, MOV10, MOV10L1, MOXD1, MPC2, MPDU1,
MPG, MPHOSPH6, MPHOSPH8, MPHOSPH9, MPI, MPIG6B, MPLKIP, MPP1, MPP2, MPP3, MPP7, MPPE1, MPPED1, MPPED2, MPRIP, MPST, MPV17L2, MPZL2, MPZL3, MRAP2, MRAS, MRC2, MRE11, MRFAP1, MRGBP
